# alpha-glucoside transport (GO:0000017)

Organism: Homo sapiens
Source: miEAA, GO Annotations indirect mature

microRNAs (11):
hsa-miR-3155a, hsa-miR-3155b, hsa-miR-335-5p, hsa-miR-3663-3p, hsa-miR-4268, hsa-miR-4286, hsa-miR-484, hsa-miR-6784-3p, hsa-miR-6802-3p, hsa-miR-6862-3p, hsa-miR-6886-5p
